Organism: Homo sapiens
Source: miEAA, miRTarBase mature

microRNAs (6):
- hsa-miR-4719
- hsa-miR-513b-5p
- hsa-miR-3161
- hsa-miR-4293
- hsa-miR-3157-5p
- hsa-miR-4735-5p

microRNA set: SETDB2
